Organism: Rattus norvegicus
Source: miEAA, GO Annotations indirect mature

microRNAs (5):
rno-miR-133a-3p, rno-miR-133b-3p, rno-miR-17-5p, rno-miR-26b-5p, rno-miR-30c-5p

microRNA set: cis-Golgi network (GO:0005801)
